Endocardial Cushion Development (GO:0003197)
Homo sapiens, Enrichr library GO Biological Process 2026

Set type: genes annotated to a Gene Ontology biological process
Resource: http://www.geneontology.org/

Genes (23):
ISL1, ADAMTS5, ENG, BMPR1A, NOTCH1, NOS3, ACVRL1, SOX9, BMP2, TGFB2, HEYL, GATA4, CRELD1, DKK1, HEY1, BMP4, BMPR2, SMAD2, MDM4, TBX2, TBX20, FOXF1, APC
